Transcription factor: HMX1 (H6 family homeobox 1)
Species: Homo sapiens
Database: ChEA3 tissue library, lymphatic
Content: genes co-expressed with the factor in samples of this tissue

Co-expressed genes (300):
AC010141.8, DEFB117, RBMY2HP, RPS6P23, HIRAP1, IGHVII-60-1, APOBEC1, RP11-228G3.1, RP11-139G7.1, IGHD3-16, RP11-49G2.4, TRBV29OR9-2, RPS29P2, CTD-2557P19.4, CCDC85A, RP11-1053O12.1, RBMY1A3P, POU2AF2, RGS21, SERPINA12, DUSP29, VCX, SERPINA9, MS4A12, RP11-433C9.3,
MYBPC1, NKX6-3, LIPI, CORO6, ANKRD34B, CH507-236L23.4, KHDC1P1, AC007274.5, CCDC140, RP11-359P18.1, TBXT, IBSP, ASPN, IGLV3-7, TMEM74, OR10V1, RPL32P9, OR13Z3P, MTATP6P22, RP11-25P11.2, USP2, RP11-398A8.2, IGLJ4, HIGD1AP10, LSAMP,
RP11-486O13.5, SH3GL2, RP11-3L10.2, FMN2, NMU, NRGN, GAPDHP26, RP5-1050K3.3, KCNN3, RP11-349G13.2, NEUROG2, CBX3P6, IGLJ5, IGHD2-2, RPL23AP94, CHRNA1, GNG13, KRTAP21-2, OR4A41P, RP1-96H9.5, PIN1P1, AC018892.8, IGHVIII-20-2, MS4A13, TTTY25P,
WNT2, RP3-508D13.1, AC093166.2, KRT8P2, KCNJ11, CAMK2B, MAP6, RAC1P8, CTD-3073N11.7, RP11-216P6.2, POLR3KP2, AC138623.1, PIP, HPSE2, FEZ1, PGBD4P6, UBE2V1P7, MYBPH, SHOX2, NOTCH4, RP11-461O14.3, C5orf46, RP11-266I3.7, OR4K12P, CEND1,
MMP2, PTP4A1P4, IGHD2-8, ACTN2, RP11-312A15.3, HOXA10-HOXA9, CCDC110, FAM184A, RP1-161N10.1, HINT2P1, PHKG1P4, HMGN2P34, CTD-2336O2.2, MMP3, MAP3K7CL, RP11-432M8.1, RTN2, RP11-104D21.1, RP13-577H12.3, VDAC1P9, OR5BD1P, MYF6, ESPNP, MRGPRX2, SERPINA2,
RP11-815D16.1, RP11-813B8.1, ARX, RP1-321E8.4, STXBP6, MEF2AP1, KRABD5P1, CTSK, LCE3A, DPPA3P3, OR10G6, RP1-229K20.5, ASB13, PPY2P, FGD6, PRKCD, RP11-822E23.3, FMO1, AC007967.3, RP11-501H19.2, METAP2, RP11-583F24.6, AC010655.1, RP11-810P12.6, XXBAC-BCX105G6.11,
FAM197Y1P, AC007322.1, TRMT112P1, AC139085.2, MMP11, AC018512.1, XXBAC-BPG248L24.10, RBMY3AP, SGK1, MEF2B, CUEDC1, H1-9P, XIRP1, USP9YP26, CCND3P2, MAG, OR4A43P, MDFIC, SLC8A3, TRIM39-RPP21, COX6CP4, RP11-76N22.1, RP11-810H18.1, RP11-583F24.7, RPRM,
RP11-111G20.3, SNX18P27, C11orf98P1, RP11-399D15.1, NANS, USP9YP35, UBE2Q2P9, HMCES, RP11-169I9.2, RP11-848P1.7, ANGPTL2, TEX19, LMO2, GXYLT1P2, RP11-118M12.1, SRC, RP11-1081K18.1, CTHRC1, RP11-505K1.1, RPL5P19, RP11-593P24.4, RBMY1E, TBX10, SLC29A4P1, RP11-654F3.1,
USP9YP36, DNM1P28, OR4A44P, BTNL2, CTB-60B18.15, FGFR3P1, OR2BH1P, RP11-166J5.1, EGR3, GARIN3P1, PSAT1P4, ZYX, CFAP20DC, RP11-68D16.2, SLC6A5, KRTAP13-4, ELOCP24, FCER1A, CTD-2356P16.6, OR1C1, MYEOV, CALHM3, PHF6, AC005730.2, DGAT2L6,
RPSAP72, SLC9B1P4, DLEC1P1, SPRED2, SPO11, TRPM3, ASAP3, RP11-291C6.1, RP11-481H12.1, RNASEH2CP1, OR7A1P, FMOD, KRT16P6, RP11-552J9.12, FEZ2, TNNI1, DBIP2, FAM90A16, MRPL42P3, AC005040.3, VEGFD, RP11-145O15.2, NBPF21P, AC090283.3, AC003682.17,
RASGRF1, ART2BP, VN1R87P, RP3-422G23.4, PLAU, MELTF, RP11-69M1.1, RP11-155G14.1, MTND3P17, RP11-230C9.1, OR10J2P, RP11-132M7.2, AC023347.2, CHAT, PXDNL, MMP14, AC098828.3, NMNAT3, KRT18P45, GAS1, LA16C-349E11.1, SH2B2, CYP4X1, NDUFS5P2, RGL3,
GPR137B, MYF5, SLC7A10, RP11-133N21.12, RPSAP68, VGLL4, BNIP3P34, FHL5, HOXD8, RP11-549A6.1, RP4-590F24.1, RP11-46D6.5, RP11-134G8.2, CABCOCO1, FAM171A1, PLPP4, NXT1P1, OR51F4P, XXBAC-BPG116M5.17, RBMY2NP, GRP, AC004920.2, NUDT4, HSPE1P19, TCEAL9
